# Liver Stem cell:Fetal Liver

Organism: Homo sapiens
Source: Enrichr library CellMarker Augmented 2021
Set type: marker genes of a cell type
Resource: http://biocc.hrbmu.edu.cn/CellMarker/

Genes (99):
- ADAMTS12 (ADAM metallopeptidase with thrombospondin type 1 motif 12)
- ADAMTS15 (ADAM metallopeptidase with thrombospondin type 1 motif 15)
- ADGRL2 (adhesion G protein-coupled receptor L2)
- ALPG (alkaline phosphatase, germ cell)
- AMOTL2 (angiomotin like 2)
- ANGPTL2 (angiopoietin like 2)
- ANTXR1 (ANTXR cell adhesion molecule 1)
- BGN (biglycan)
- CALD1 (caldesmon 1)
- CD276 (CD276 molecule)
- CDH11 (cadherin 11)
- CHST3 (carbohydrate sulfotransferase 3)
- COL12A1 (collagen type XII alpha 1 chain)
- COL16A1 (collagen type XVI alpha 1 chain)
- COL1A1 (collagen type I alpha 1 chain)
- COL1A2 (collagen type I alpha 2 chain)
- COL3A1 (collagen type III alpha 1 chain)
- COL4A1 (collagen type IV alpha 1 chain)
- COL4A2 (collagen type IV alpha 2 chain)
- COL5A1 (collagen type V alpha 1 chain)
- COL5A2 (collagen type V alpha 2 chain)
- COL6A1 (collagen type VI alpha 1 chain)
- DKK3 (dickkopf Wnt signaling pathway inhibitor 3)
- DOCK1 (dedicator of cytokinesis 1)
- DPYSL3 (dihydropyrimidinase like 3)
- EDNRA (endothelin receptor type A)
- EFEMP1 (EGF-like fibulin extracellular matrix protein 1)
- EGFR (epidermal growth factor receptor)
- EHD2 (EH domain containing 2)
- ENAH (ENAH actin regulator)
- FAT1 (FAT atypical cadherin 1)
- FBLIM1 (filamin binding LIM protein 1)
- FBLN1 (fibulin 1)
- FBN1 (fibrillin 1)
- FBXL7 (F-box and leucine rich repeat protein 7)
- FERMT2 (FERM domain containing kindlin 2)
- FKBP10 (FKBP prolyl isomerase 10)
- FKBP9 (FKBP prolyl isomerase 9)
- FLNC (filamin C)
- FN1 (fibronectin 1)
- FRMD6 (FERM domain containing 6)
- FSTL1 (follistatin like 1)
- GJA1 (gap junction protein alpha 1)
- GLI2 (GLI family zinc finger 2)
- GNG12 (G protein subunit gamma 12)
- GPC1 (glypican 1)
- GPR176 (G protein-coupled receptor 176)
- GPX8 (glutathione peroxidase 8 (putative))
- HSPG2 (heparan sulfate proteoglycan 2)
- HTRA1 (HtrA serine peptidase 1)
- IGFBP5 (insulin like growth factor binding protein 5)
- ITGAV (integrin subunit alpha V)
- ITGB1 (integrin subunit beta 1)
- LAMB1 (laminin subunit beta 1)
- LAMB2 (laminin subunit beta 2)
- LAMC1 (laminin subunit gamma 1)
- LOX (lysyl oxidase)
- MFAP2 (microfibril associated protein 2)
- MMP2 (matrix metallopeptidase 2)
- MPDZ (multiple PDZ domain crumbs cell polarity complex component)
- MRGPRF (MAS related GPR family member F)
- MXRA5 (matrix remodeling associated 5)
- MYO1B (myosin IB)
- NCKAP1 (NCK associated protein 1)
- NES (nestin)
- NOTCH3 (notch receptor 3)
- NUAK1 (NUAK family kinase 1)
- OLFML3 (olfactomedin like 3)
- PALLD (palladin, cytoskeletal associated protein)
- PARVA (parvin alpha)
- PCDH18 (protocadherin 18)
- PHLDB1 (pleckstrin homology like domain family B member 1)
- PLS3 (plastin 3)
- POSTN (periostin)
- PTPN21 (protein tyrosine phosphatase non-receptor type 21)
- PXDN (peroxidasin)
- RAI14 (retinoic acid induced 14)
- RBFOX2 (RNA binding fox-1 homolog 2)
- RHBDF1 (rhomboid 5 homolog 1)
- RND3 (Rho family GTPase 3)
- SCARA3 (scavenger receptor class A member 3)
- SERPINH1 (serpin family H member 1)
- SFRP1 (secreted frizzled related protein 1)
- SH3BP4 (SH3 domain binding protein 4)
- SH3D19 (SH3 domain containing 19)
- SH3PXD2B (SH3 and PX domains 2B)
- SMARCA1 (SNF2 related chromatin remodeling ATPase 1)
- SNAI2 (snail family transcriptional repressor 2)
- SNX7 (sorting nexin 7)
- SRPX (sushi repeat containing protein X-linked)
- SYDE1 (synapse defective Rho GTPase activating protein 1)
- TEAD1 (TEA domain transcription factor 1)
- THBS2 (thrombospondin 2)
- THY1 (Thy-1 cell surface antigen)
- TJP1 (tight junction protein 1)
- TMEM47 (transmembrane protein 47)
- TNC (tenascin C)
- TPM1 (tropomyosin 1)
- YAP1 (Yes1 associated transcriptional regulator)
